Set: PMC10893629__F4
Species: Homo sapiens
Database: Harmonizome dataset PFOCR Pathway Figure Associations 2024
Description: Frequently altered signaling pathways in SCLC (Pathway Figure Optical Character Recognition, )
Study: PMC10893629
Link: https://pfocr.wikipathways.org/figures/PMC10893629__F4.html
Set type: pathway
Association: protein-pathway associations extracted from figures in published literature
Measurement: association by literature curation

Genes (21):
ASCL1, BCL2, CREBBP, DLL3, EP300, EZH2, GLI1, LATS1, LATS2, ME3, MOB1A, MOB1B, MST1, MYC, PTCH1, REST, SAV1, SHH, SMO, SOX2, SUFU
